human papillomavirus 68: curated Gene Ontology annotations
Source: UniProt-GOA
Evidence codes: IPI physical interaction

protein binding (molecular function, GO:0005515)
- E6 (Protein E6): enables, IPI with UniProtKB:Q12959 PMID:24550280
